Structure: lateral habenular nucleus
Species: Mus musculus
Database: Alliance of Genome Resources curated wild-type expression
Identifier: EMAPA:35479
Parent terms: is a brain nucleus; part of habenula
Aspect: anatomical structure

Genes expressed here (54):
- Ahi1 (Abelson helper integration site 1): (TS28, immunohistochemistry) PMID:18785627
- Cadps2 (Ca2+-dependent activator protein for secretion 2): (TS28, immunohistochemistry) PMID:16506193
- Cbln1 (cerebellin 1 precursor protein): (TS28, RNA in situ) PMID:16930405
- Cbln2 (cerebellin 2 precursor protein): (TS28, RNA in situ) PMID:16930405
- Chl1 (cell adhesion molecule L1-like): (TS28, RNA in situ) PMID:10103075
- Cntn5 (contactin 5): (TS28, RNA in situ) PMID:28346043
- Cygb (cytoglobin): (TS28, RNA in situ) PMID:16899760
- Dmrtb1 (DMRT-like family B with proline-rich C-terminal, 1): (TS26, RNA in situ) PMID:41630050
- Elavl3 (ELAV like RNA binding protein 3): (TS28, immunohistochemistry) PMID:36341976
- Elavl4 (ELAV like RNA binding protein 4): (TS28, immunohistochemistry) PMID:36341976
- Elmo1 (engulfment and cell motility 1): (TS28, RNA in situ) PMID:31521773
- Elmo2 (engulfment and cell motility 2): (TS28, RNA in situ) PMID:31521773
- Epha5 (Eph receptor A5): (TS28, knock-in reporter) PMID:19326470
- Ephb3 (Eph receptor B3): (TS22, RNA in situ) PMID:8947026
- Fam3c (FAM3 metabolism regulating signaling molecule C): (TS28, immunohistochemistry) PMID:27256505
- Flt3 (FMS-like tyrosine kinase 3): (TS28, RNA in situ) PMID:7917833
- Fos (Fos proto-oncogene, AP-1 transcription factor subunit): (TS27, immunohistochemistry) PMID:33504846; (TS26, immunohistochemistry) PMID:33504846
- Gpr151 (G protein-coupled receptor 151): (TS28, RNA in situ) PMID:15111018
- Hip1r (huntingtin interacting protein 1 related): (TS28, RNA in situ) PMID:24712472
- Htr1a (5-hydroxytryptamine (serotonin) receptor 1A): (TS27, RNA in situ) PMID:16824687; (TS22, RNA in situ) PMID:16824687; 1 more
- Htr1b (5-hydroxytryptamine (serotonin) receptor 1B): (TS24, RNA in situ) PMID:16824687; (TS22, RNA in situ) PMID:16824687; 1 more
- Htr1d (5-hydroxytryptamine (serotonin) receptor 1D): (TS27, RNA in situ) PMID:16824687; (TS22, RNA in situ) PMID:16824687; 1 more
- Htr1f (5-hydroxytryptamine (serotonin) receptor 1F): (TS24, RNA in situ) PMID:16824687; (TS22, RNA in situ) PMID:16824687
- Iglon5 (IgLON family member 5): (TS24, RNA in situ) PMID:34599206; (TS28, RNA in situ) PMID:34599206; 1 more
- Kcnip2 (Kv channel-interacting protein 2): (TS28, RNA in situ) PMID:16112838
- Kcnip4 (Kv channel interacting protein 4): (TS28, RNA in situ) PMID:16112838
- L1cam (L1 cell adhesion molecule): (TS28, RNA in situ) PMID:10103075
- Lrrn3 (leucine rich repeat protein 3, neuronal): (TS28, RNA in situ) PMID:14643680
- Lsamp (limbic system-associated membrane protein): (TS27, RNA in situ) PMID:34599206; (TS28, knock-in reporter) PMID:24633737; 2 more
- Mecp2 (methyl CpG binding protein 2): (TS27, RNA in situ) PMID:15780747
- Med1 (mediator complex subunit 1): (TS28, RNA in situ) PMID:12270043
- Msi1 (musashi RNA-binding protein 1): (TS28, immunohistochemistry) PMID:11588182
- Msi2 (musashi RNA-binding protein 2): (TS28, immunohistochemistry) PMID:11588182
- Nefm (neurofilament, medium polypeptide): (TS23, immunohistochemistry) PMID:35727300
- Negr1 (neuronal growth regulator 1): (TS27, RNA in situ) PMID:34599206; (TS28, RNA in situ) PMID:34599206; 1 more
- Neo1 (neogenin): (TS28, RNA in situ) PMID:23457482; (TS24, immunohistochemistry) PMID:23457482; 1 more
- Nkx1-2 (NK1 homeobox 2): (TS28, RNA in situ) PMID:10681422
- Nos1 (nitric oxide synthase 1, neuronal): (TS27, immunohistochemistry) PMID:22262671
- Ntm (neurotrimin): (TS28, RNA in situ) PMID:34599206; (TS27, RNA in situ) PMID:34599206; 1 more
- Nwd2 (NACHT and WD repeat domain containing 2): (TS28, RNA in situ) PMID:36341976
- Pantr2 (POU domain, class 3, transcription factor 3 adjacent noncoding transcript 2): (TS28, knock-in reporter) PMID:26034286
- Pou4f1 (POU domain, class 4, transcription factor 1): (TS27, immunohistochemistry) PMID:10414983; (TS28, immunohistochemistry) PMID:10414983; 1 more
- Ptpru (protein tyrosine phosphatase receptor type U): (TS28, RNA in situ) PMID:9510027
- Rbfox3 (RNA binding protein, fox-1 homolog (C. elegans) 3): (TS28, immunohistochemistry) PMID:36341976
- Reln (reelin): (TS25, RNA in situ) PMID:9182958
- Rgma (repulsive guidance molecule family member A): (TS28, RNA in situ) PMID:23457482; (TS28, RNA in situ) PMID:15053976; 1 more
- Rgmb (repulsive guidance molecule family member B): (TS24, immunohistochemistry) PMID:23457482; (TS28, RNA in situ) PMID:15053976; 2 more
- Scg5 (secretogranin V): (TS28, RNA in situ) PMID:7824189
- Slc17a5 (solute carrier family 17 (anion/sugar transporter), member 5): (TS28, immunohistochemistry) PMID:16023578
- Unc5a (unc-5 netrin receptor A): (TS24, RNA in situ) PMID:23457482; (TS28, RNA in situ) PMID:23457482
- Unc5b (unc-5 netrin receptor B): (TS24, RNA in situ) PMID:23457482; (TS28, RNA in situ) PMID:23457482
- Unc5c (unc-5 netrin receptor C): (TS24, RNA in situ) PMID:23457482
- Unc5d (unc-5 netrin receptor D): (TS24, RNA in situ) PMID:23457482; (TS28, RNA in situ) PMID:23457482
- Wnt3 (WNT family member 3): (TS28, RNA in situ) PMID:1363370
